# iron ion export across plasma membrane

Organism: Dictyostelium discoideum
Source: Gene Ontology annotations
Aspect: biological process
Evidence codes: IDA direct assay

The directed movement of iron ions from inside of a cell, across the plasma membrane and into the extracellular region.

Genes annotated directly (1):
- DDB_G0275815 (natural resistance-associated macrophage protein): involved in, IDA PMID:26208637

Identifier: GO:1903988
Parent terms: is a iron ion transmembrane transport; is a export across plasma membrane
